Phenotype: resistance to chemicals: normal (mycophenolic acid)
Species: Saccharomyces cerevisiae S288C
Database: Saccharomyces Genome Database phenotype annotations
Parent terms: is a resistance to chemicals: normal

Genes whose perturbation gives this phenotype (3):
- IMD1 (Nonfunctional protein with homology to IMP dehydrogenase; blocked reading frame, located close to the telomere; not expressed at detectable levels; YAR073W and YAR075W comprise a continuous reading frame in most strains of S. cerevisiae; YAR073W/YAR075W together have a paralog, IMD2, that arose from a segmental duplication): null, classical genetics PMID:12746440
- IMD3 (IMP dehydrogenase IMD3): null, classical genetics PMID:12746440
- IMD4 (IMP dehydrogenase IMD4): null, classical genetics PMID:12746440
